Acth-Independent Macronodular Adrenal Hyperplasia
Homo sapiens, Enrichr library DisGeNET

Set type: genes associated with a disease
Resource: https://www.disgenet.org

Genes (19):
- ARMC5 (armadillo repeat containing 5)
- AVP (arginine vasopressin)
- CCN5 (cellular communication network factor 5)
- CLASP2 (cytoplasmic linker associated protein 2)
- DOT1L (DOT1 like histone lysine methyltransferase)
- EPHA3 (EPH receptor A3)
- GAPDH (glyceraldehyde-3-phosphate dehydrogenase)
- GCGR (glucagon receptor)
- GIP (gastric inhibitory polypeptide)
- GIPR (gastric inhibitory polypeptide receptor)
- GNAS (GNAS complex locus)
- HTR4 (5-hydroxytryptamine receptor 4)
- MC2R (melanocortin 2 receptor)
- MEN1 (menin 1)
- PDE11A (phosphodiesterase 11A)
- POMC (proopiomelanocortin)
- PRKAR1A (protein kinase cAMP-dependent type I regulatory subunit alpha)
- SCG5 (secretogranin V)
- SPINK4 (serine peptidase inhibitor Kazal type 4)
